# ZNF148 (zinc finger protein 148)

Organism: Homo sapiens
Source: ChEA3 tissue library, lymphatic
Content: genes co-expressed with the factor in samples of this tissue

Co-expressed genes (300):
TRIP11, ARFGEF1, RNF169, MGA, APC, RANBP2, BRWD1, ICE2, CEP350, ZNF644, KIAA1143, ERBIN, ARHGAP5, ZNF616, PBRM1, RC3H1, GPATCH2, FAM135A, FER, KDM5A, TASOR, MAN1A2, DICER1, CHD9, ALMS1,
AKAP9, STAG1, PDS5B, PHF20L1, REST, APPL1, MED13, WAPL, AGO3, CHD6, SCAF11, GTF2A1, MIB1, BBX, SP3, FBXL4, NSD1, RIF1, ICE1, RALGAPA1, ANKRD17, LCLAT1, JMJD1C, MYO9A, ZNF124,
GOLGB1, UBR1, STAG2, ATP11B, FRYL, ZNF557, PHF3, GDAP2, CREBRF, CLASP2, HOOK3, RO60, ZNF708, TOGARAM1, NAA25, HECTD1, KLHL24, MLH3, ZNF678, TPR, CEP97, RB1CC1, KIDINS220, VPS35, ZNF776,
STAM2, IFNAR1, TRIP12, FNIP1, BIRC6, SMAD4, ZNF268, SRBD1, ZNF43, ZYG11B, WASHC4, SBNO1, SNX13, DHX36, PHIP, PIK3C3, SACS, SHOC2, H1-4, NBAS, ZFR, PANK3, NIPBL, SECISBP2L, ZNF37A,
ZNF440, ZNF254, KLHL9, AHCTF1, INTS2, CCDC186, DOP1A, CLN5, TAS2R30, TRNT1, ZNF407, ACAP2, ZNF510, ZBTB41, ZNF518B, ZFX, CPSF2, LHFPL5, TOP2B, RAB3IP, GOLGA4, CSPP1, USP34, PCM1, UBR5,
USP32, ZNF260, ZNF626, ZNF100, SLC35F5, LIN7C, KIAA0586, IREB2, SLC30A7, USP25, SMAD2, XRN1, NUFIP2, PPP6R3, ZNF8, CSNK1G3, DPP8, HMGN1P8, CPLANE1, KLHL11, ZNF670-ZNF695, ITCH, ACVR2B, VPS13C, ELF2,
TMEM184C, DDX6, GSK3B, PPIP5K2, ASXL2, ZNF451, RPP14, LEMD3, RICTOR, ZNF141, CLPX, STRN, TMTC3, MTR, PIKFYVE, BLTP1, ZFYVE16, ZNF471, SRFBP1, TBCK, CRNKL1, PDS5A, TMEM14EP, DNAJC13, ZBTB44,
SCAND3P1, ZNF675, ATP7A, DMXL1, USP9X, TGS1, TUT7, ZNF714, REV3L, ARID2, SIKE1, LNX2, PIK3CA, CACUL1, ERCC6L2, ITPR2, RAB3GAP1, MAN2A1, ARL5A, ZNF264, VPS13B, UBA6, UBE3A, ATRX, BPTF,
EXOC5, WDR36, VCPIP1, LNPK, CCDC144BP, PLCG2, FBXL2, ZNF484, OSBPL8, APLF, FBXL20, ZNF252P, SETX, ASH1L, LIN54, VIRMA, FANCM, ZNF652, TOR1AIP2, CNOT2, POLK, PDZD8, C8orf34, GPALPP1, SANBR,
OPA1, MORC3, UTRN, SEL1L, FOXN2, FGF13, ZNF568, CYB5R5, CAND1, ZBTB20, DIP2B, TTC7B, ASCC3, TET2, RP11-797J4.1, MACF1, KANSL1L, TNKS2, PIAS1, RP1-134O19.3, RP11-484L7.2, ZNF546, LNPEP, CD2AP, DIS3,
ZNF724, IQGAP1, TEX10, BRD10, ESCO1, NRIP1, BTBD7, FEM1B, SUDS3, RP11-631M6.3, NPAP1, ZNF350, ZNF555, ZNF253, RPS29P22, PIK3C2A, ADAM17, MTRNR2L12, AP4E1, TTC3, MYLK3, TIGD1, PHC3, RP11-169L17.3, PARD6B,
BAZ2B, ZNF430, MKLN1, ACSM6, AC008072.1, ATF2, ATP10B, SYNE2, ZNF91, FRS2, EXOC6B, UTP23, ZNF33B, ATR, MBD5, NAA30, USF3, ZDHHC15, SCAF8, RBM27, SHPRH, RBSN, UTP14C, ZNF562, NF1
